Organism: Homo sapiens
Source: Harmonizome dataset TargetScan Predicted Conserved microRNA Targets
Set type: microRNA
Association: target gene-microRNA associations predicted using conserved miRNA seed sequences
Measurement: association by computational motif search

Genes (174):
ABI2, GAB1, BCL2L11, SLC23A3, PAGR1, KCNMB1, ATPAF1, GPR45, STK36, MATCAP1, LAMTOR3, C2CD3, PLXNA4, KAT6A, KCNK3, THRA, GIMAP1-GIMAP5, GIMAP5, HOXA7, TET1, NTRK1, SIM2, DAG1, LINC01587, NUMA1,
GORASP1, INHBB, STXBP5L, SETD1A, AP1M1, ZNF664, SPNS1, PCDH1, SPTLC3, ESRRA, MVK, ASIC1, THRB, RNF215, STIM1, FOXP4, TOR1A, PPP1R18, SLC48A1, KCNA6, RHBDL3, SEC24C, APOLD1, THY1, SLC1A3,
MYD88, ASIC4, MED19, ZNF2, HIC1, POU2F1, AFF4, NCAM2, SYVN1, ANKLE1, ANKRD17, PEG10, SLC12A5, CFAP418, WIZ, MAT1A, SLC14A2, MTPN, CAMK2G, MOB3C, MAPKBP1, PTPRT, CCL22, FST, DCP1A,
LMX1A, LZTR1, CSRNP2, SIN3A, MAPK8IP3, KAT7, WASF2, TAOK2, RIMS4, S1PR2, ZNF70, TFE3, DHCR24, GDF11, ZBTB40, BTBD19, ZNF740, RBFOX3, TIMM17B, SMURF1, LUZP1, PECAM1, TTBK1, RAB5B, MEF2D,
CDK19, KDM6B, CHST3, SLC2A1, LIMD2, MMP15, METTL8, TRAPPC14, ATG9A, WDTC1, TNRC6B, CBFA2T2, SH3BGRL2, LARP1, TLL2, PPP6R1, MARVELD1, CHD3, GGA2, PGM3, ARHGEF39, SLC22A15, FRMD4A, ATXN7L3, ATP6V1C2,
RPH3A, GAL3ST3, ELN, ZDHHC7, CELF3, AKT1S1, SRRM3, MAVS, MAP1B, HRH3, C2orf72, NAA50, BCL2L2, ABR, CALN1, DCX, MBNL3, PDLIM5, UCK2, ANKFY1, AKT3, KMT2D, SHB, FCHSD1, ANKRD13B,
SPTB, EPOP, TBL1XR1, SH3PXD2B, NFIA, CTNS, NTN1, GIGYF1, RUNX1T1, GRIN2D, TNRC6C, IGF2BP1, TANC2, ARMH3, VPS53, LDLRAD4, LIF, TNS1, NPTX1, PLXDC1, MAP3K13, BACH2, PPARGC1B, TRARG1

Gene list: hsa-miR-4300
Link: http://www.targetscan.org/cgi-bin/targetscan/vert_70/targetscan.cgi?mirg=hsa-miR-4300
